L-aspartate import across plasma membrane
Macaca mulatta, Gene Ontology annotations

The directed movement of L-aspartate from outside of a cell, across the plasma membrane and into the cytosol.

Identifier: GO:0140009
Parent terms: is a L-aspartate transmembrane transport; is a amino acid import across plasma membrane
Aspect: biological process
Evidence codes: IBA biological aspect of ancestor; IEA electronic annotation

Genes annotated directly (2):
- SLC1A5 (solute carrier family 1 member 5): involved in, IBA
- SLC1A3 (solute carrier family 1 member 3): involved in, IBA; IEA

Genes annotated directly: involved in, IEA (4):
SLC1A6 SLC1A1 SLC1A2 SLC1A4
